Relations of Homo sapiens WBP11 in MSigDB transcription factor motif sets, through Pathway Commons

WBP11 has its expression controlled by NR3C1.